Organism: Canis lupus familiaris
Source: Gene Ontology annotations
Aspect: biological process
Evidence codes: IBA biological aspect of ancestor; IEA electronic annotation

Genes annotated directly (5):
- NUB1 (negative regulator of ubiquitin like proteins 1): involved in, IBA; IEA
- UBE3A (ubiquitin protein ligase E3A): involved in, IBA; IEA
- LATS1 (large tumor suppressor kinase 1): involved in, IEA
- L3MBTL3 (L3MBTL histone methyl-lysine binding protein 3): involved in, IEA
- PTK2B (protein tyrosine kinase 2 beta): involved in, IEA

Further genes annotated to more specific terms (88):
- AXIN1 (axin 1)
- AXIN2 (axin 2)
- BAG5 (BAG cochaperone 5)
- BAG6 (BAG cochaperone 6)
- BCAP31 (B cell receptor associated protein 31)
- CAMLG (calcium modulating ligand)
- CBFA2T3 (CBFA2/RUNX1 partner transcriptional co-repressor 3)
- CBX4 (chromobox 4)
- CCAR2 (cell cycle and apoptosis regulator 2)
- CCDC22 (coiled-coil domain containing 22)
- CCDC6 (coiled-coil domain containing 6)
- CDC20 (cell division cycle 20)
- CDC20B (cell division cycle 20B)
- CDK1 (cyclin dependent kinase 1)
- CLU (clusterin)
- COMMD1 (copper metabolism domain containing 1)
- DDRGK1 (DDRGK domain containing 1)
- DESI1 (desumoylating isopeptidase 1)
- DET1 (DET1 partner of COP1 E3 ubiquitin ligase)
- DMWD (DM1 locus, WD repeat containing)
- DNAJB2 (DnaJ heat shock protein family (Hsp40) member B2)
- DVL1 (dishevelled segment polarity protein 1)
- EGF (epidermal growth factor)
- EIF3H (eukaryotic translation initiation factor 3 subunit H)
- FBXO22 (F-box protein 22)
- FBXO32 (F-box protein 32)
- FBXW7 (F-box and WD repeat domain containing 7)
- FBXW8 (F-box and WD repeat domain containing 8)
- FHIT (fragile histidine triad diadenosine triphosphatase)
- FZR1 (fizzy and cell division cycle 20 related 1)
- GABARAP (GABA type A receptor-associated protein)
- GLMN (glomulin, FKBP associated protein)
- GNA12 (G protein subunit alpha 12)
- GSK3A (glycogen synthase kinase 3 alpha)
- GSK3B (glycogen synthase kinase 3 beta)
- HAMP (hepcidin antimicrobial peptide)
- HERPUD1 (homocysteine inducible ER protein with ubiquitin like domain 1)
- HFE (homeostatic iron regulator)
- HIPK2 (homeodomain interacting protein kinase 2)
- HSPA1A (heat shock protein 70)
- KAT2A (lysine acetyltransferase 2A)
- KLHL40 (kelch like family member 40)
- LRRK2 (leucine rich repeat kinase 2)
- MTOR (mechanistic target of rapamycin kinase)
- N4BP1 (NEDD4 binding protein 1)
- NKD2 (NKD inhibitor of WNT signaling pathway 2)
- NOP53 (NOP53 ribosome biogenesis factor)
- OGT (O-linked N-acetylglucosamine (GlcNAc) transferase)
- PABIR3
- PAQR3 (progestin and adipoQ receptor family member 3)
- PHF20L1 (PHD finger protein 20 like 1)
- PLK1 (polo like kinase 1)
- PLK3 (polo like kinase 3)
- PRICKLE1 (prickle planar cell polarity protein 1)
- PRKN (parkin RBR E3 ubiquitin protein ligase)
- PRMT6 (protein arginine methyltransferase 6)
- PSEN1 (presenilin 1)
- PSMD10 (proteasome 26S subunit, non-ATPase 10)
- PTEN (phosphatase and tensin homolog)
- RAD23A (RAD23 homolog A, nucleotide excision repair protein)
- RAD23B (RAD23 homolog B, nucleotide excision repair protein)
- RNF180 (ring finger protein 180)
- RPL23 (ribosomal protein L23)
- SGTA (small glutamine rich tetratricopeptide repeat co-chaperone alpha)
- SH3RF1 (SH3 domain containing ring finger 1)
- SH3RF2 (SH3 domain containing ring finger 2)
- SH3RF3 (SH3 domain containing ring finger 3)
- SIRT6 (sirtuin 6)
- SMURF1 (SMAD specific E3 ubiquitin protein ligase 1)
- SOCS4 (suppressor of cytokine signaling 4)
- SOCS5 (suppressor of cytokine signaling 5)
- STK33 (serine/threonine kinase 33)
- STUB1 (STIP1 homology and U-box containing protein 1)
- STYX (serine/threonine/tyrosine interacting protein)
- TRAF7 (TNF receptor associated factor 7)
- TRIB1 (tribbles pseudokinase 1)
- TRIB2 (tribbles pseudokinase 2)
- TRIB3 (tribbles pseudokinase 3)
- TTC36 (tetratricopeptide repeat domain 36)
- UBQLN4 (ubiquilin 4)
- UBXN1 (UBX domain protein 1)
- UFL1 (UFM1 specific ligase 1)
- USP38 (ubiquitin specific peptidase 38)
- USP5 (ubiquitin specific peptidase 5)
- VCP (valosin containing protein)
- WDR20 (WD repeat domain 20)
- XPO1 (exportin 1)
- ZER1 (zyg-11 related cell cycle regulator)

GO term: regulation of ubiquitin-dependent protein catabolic process
Any process that modulates the frequency, rate or extent of ubiquitin-dependent protein catabolic process.
Identifier: GO:2000058
Synonyms: regulation of protein ubiquitination during ubiquitin-dependent protein breakdown; regulation of protein ubiquitination during ubiquitin-dependent protein catabolism; regulation of protein ubiquitination during ubiquitin-dependent protein degradation; regulation of protein ubiquitinylation during ubiquitin-dependent protein catabolic process; regulation of protein ubiquitinylation during ubiquitin-dependent protein catabolism; regulation of protein ubiquitylation during ubiquitin-dependent protein catabolic process
Parent terms: is a regulation of protein catabolic process
Regulates: regulates ubiquitin-dependent protein catabolic process
Child terms with annotated genes: regulation of proteasomal ubiquitin-dependent protein catabolic process (74); negative regulation of ubiquitin-dependent protein catabolic process (29); positive regulation of ubiquitin-dependent protein catabolic process (59)
